Organism: Homo sapiens
Source: GenCC gene-disease validity submissions

Genes (1):
- C1S (complement C1s): strong (autosomal recessive, Ambry Genetics); strong (autosomal recessive, Labcorp Genetics (formerly Invitae)) PMID:9856483 PMID:9973493

Disease: complement component C1s deficiency
Identifier: MONDO:0013419
